Organism: Homo sapiens
Source: ChEA3 tissue library, innate immunity
Content: genes co-expressed with the factor in samples of this tissue

Co-expressed genes (300):
PPP1R2P1, PTCD2, RP11-244E17.1, CCNP, TANGO6, ZNF461, IGHV4-31, HNF1A, PSORS1C1, POTEH, RPS11P7, NIPSNAP3B, SPIN3, HNRNPCP4, PPP1R3G, STKLD1, CGA, WFDC8, BLK, MFSD2B, CD19, ILDR1, UBA52P5, CENPCP1, TMEM14EP,
AC098614.2, METTL21EP, RPL35AP21, EXO5, RP11-466F5.6, DNAH8, EIF5AP2, OCLM, PRKXP1, ZBTB8OSP2, ZNF507, RP11-3D23.1, RP5-828K20.1, RP11-369K16.1, RP11-810K23.6, ADAM6, ELOCP20, RP11-1360M22.2, RP1-207H1.2, MTCO2P33, CES3, RP11-93O14.1, AC104978.1, TNPO1P2, RAD1P2,
ZNF488, ELOCP28, ASLP1, RPL21P106, TNPO1P3, SAMD11P1, CTD-2651B20.5, ENPP7P6, RP11-123C21.2, RP11-58K22.2, ZNF355P, RP4-535B20.2, CBLN4, ZNF962P, ATP5MGP3, RP11-950K24.2, RPS26P47, IL3, TCEA1P4, RP11-6L6.2, EEF1DP2, LMAN1L, RPS10P14, ZNF812P, AP002884.2,
RP11-216N14.7, TRAF6P1, SNX31, LINC00933, RP11-673D15.7, CCDC144NL, TSTD3P, MKRN2OS, POLG2, IGKV4-1, RP11-468E2.6, COQ10A, ZNF683, C11orf65, CALHM1, ZNF860, POLH, RP11-700F16.2, TM4SF18, ST8SIA5, RP11-643G16.4, FAM185BP, IGHJ2, GGT7, MLYCD,
SEL1L2, ALLC, RPS7P7, CCDC138, RP11-99A14.1, RASSF9, DAOA, GINS3, CHIC1, FANCC, PIWIL1, RP11-486M3.3, LIAS, H4C16, MESP2, GAPDHP42, NTAN1P2, RSPH14, WTAPP1, TMC1, TNFRSF13B, RP11-118H4.1, AP006285.1, AP006285.2, MUC15,
CNTNAP3, PIN4P1, TRIM13, RPS18P9, CDC40, SMG1P5, MLANA, CTD-3006G17.2, ZNF814, RP11-386I23.1, CH17-296N19.1, FMO9P, RP11-302B13.5, DUX4L46, FMR1NB, RP11-894J14.5, ARHGEF38, FAM153A, RP11-361M10.3, CCT8P1, FBXO42, SEC14L4, ZNF571, RP11-407P18.1, MYOZ3,
DIAPH3, AC012513.4, RP11-355O1.7, ZNF2, FDPSP6, PBOV1, CTD-2547L16.3, RPL23AP55, ZIK1, ZNF417, OR1AB1P, RP11-792A8.3, CHODL, ANKUB1, OR13I1P, ALOX12P2, IGHV4-34, CTD-2583A14.11, RHOXF2, CTC-421K24.1, G6PC1, RPS16P5, RP11-553N16.1, PRDM9, CHRNG,
HELQ, PCDHA10, RPL5P5, C6orf163, TRMT13, EFNA4, RP11-723O4.3, AC093838.4, EVX1, ANKRD62, ZNF586, AK9, ZNF492, ABHD6, GTF2IP2, RP11-775L16.1, UVSSA, RPL31P52, RP11-106D4.3, AC016694.2, FLG2, SLC35F4, SLC25A15P3, ATP2C2, ZNF705B,
TRIM60, CLK3P2, NACAP7, GTF2IP6, RP11-70K10.2, OR1S1, RP11-760D2.12, CTD-2195M18.2, RP11-777F6.3, AC009945.4, OR5D14, CTD-3233P19.7, MTCO2P3, OR4K17, OR2X1P, OR52M1, HMGN2P30, NDUFA5P3, CYMP, RPS27P22, RPL23AP74, RP11-526K21.2, DYDC2, RP5-892G5.2, HLA-Z,
DUX4L16, AC010086.1, CIMIP2C, C6orf58, TRAV18, IGHV3-11, RP11-263C24.3, KRTAP5-4, POM121L6P, ZDHHC20P4, ZNF29P, NDUFB4P8, AC141272.1, AC019181.3, HMGB1P45, WDR87, TMEM256P2, ZNF252P, RP11-322D14.1, KRT8P3, RP11-562A8.1, NLRC5, CIAPIN1P, CENPC, FHDC1,
RNF138P1, POM121L14P, HPR, RPL23AP37, HOXA4, RHOQP1, PTPRCAP, RP11-49K24.5, RP11-430H12.2, DHODH, RPSAP5, TAS2R43, RP11-344P13.3, CTD-2026D20.3, SLC22A11, RP11-883G10.1, CTD-2651B20.4, RP11-492D6.3, MPV17L2, CLRN1, RP11-157F20.1, CPNE5, OR4A14P, PAICSP1, RP11-280O24.3,
RP11-403I13.10, DMBT1, TAS1R3, AC006946.12, PARD6G, FAM180A, CAPN13, RP11-646I6.3, AC008746.5, IGLV1-47, TSEN2, ZNF234, TOGARAM1, PTCHD1, ZNF568, GCM1, GTF2IP11, RPSAP43, POU5F1P4, NPC1L1, RP11-173E2.1, CTA-351J1.1, AC063976.7, AL049794.1, PTCHD4

Transcription factor: HNF4G (hepatocyte nuclear factor 4 gamma)
